# protein modification process

Organism: Candida dubliniensis CD36
Source: Gene Ontology annotations
Aspect: biological process
Evidence codes: IEA electronic annotation

The covalent alteration of one or more amino acids occurring in proteins, peptides and nascent polypeptides (co-translational, post-translational modifications). Includes the modification of charged tRNAs that are destined to occur in a protein (pre-translation modification).

Genes annotated directly: acts upstream of or within, IEA (4):
CD36_27820, CD36_41630, UBA1, VPS23

Further genes annotated to more specific terms (148):
- AKL1 (serine/threonine protein kinase)
- ATG1 (serine/threonine protein kinase)
- BCK1 (mitogen-activated protein kinase kinase kinase)
- BET4 (Rab geranylgeranyltransferase)
- BUB1 (protein kinase)
- CAK1 (cyclin-dependent protein kinase-activating kinase)
- CBK1 (serine/threonine protein kinase)
- CD36_01900 (putative ubiquitin-specific protease)
- CD36_03260 (putative serine/threonine protein kinase)
- CD36_04390 (triacylglycerol lipase)
- CD36_04530 (uncharacterized protein)
- CD36_05100 (protein kinase)
- CD36_05760 (serine/threonine protein kinase)
- CD36_05940 (putative protein kinase)
- CD36_05970 (ubiquitin-specific protease)
- CD36_06280 (TFIIH complex serine/threonine-protein kinase subunit)
- CD36_07120 (uncharacterized protein)
- CD36_08050 (serine/threonine protein kinase)
- CD36_11350 (uncharacterized protein)
- CD36_12300 (peptidylprolyl isomerase family protein)
- CD36_13140 (E3 ubiquitin-protein ligase)
- CD36_16820 (ubiquitin-specific protease)
- CD36_18430 (protein kinase)
- CD36_19010 (non-specific serine/threonine protein kinase)
- CD36_20920 (uncharacterized protein)
- CD36_21800 (serine/threonine protein kinase)
- CD36_22400 (casein kinase)
- CD36_23040 (serine/threonine protein kinase)
- CD36_24100 (ubiquitin-specific protease)
- CD36_24180 (ubiquitin-specific protease)
- CD36_25790 (uncharacterized protein)
- CD36_27170 (protein kinase)
- CD36_29460 (S-adenosylmethionine-dependent methyltransferase)
- CD36_31490 (serine/threonine protein kinase)
- CD36_33350 (uncharacterized protein)
- CD36_34650 (protein-lysine N-methyltransferase)
- CD36_40550 (uncharacterized protein)
- CD36_40740 (uncharacterized protein)
- CD36_41660 (peptide alpha-N-acetyltransferase)
- CD36_44170 (serine/threonine protein kinase)
- CD36_44910 (uncharacterized protein)
- CD36_52220 (serine/threonine protein kinase)
- CD36_52940 (serine/threonine protein kinase)
- CD36_53390 (uncharacterized protein)
- CD36_61240 (uncharacterized protein)
- CD36_62350 (uncharacterized protein)
- CD36_62380 (serine/threonine/tyrosine protein kinase)
- CD36_70150 (N-terminal protein methyltransferase)
- CD36_70780 (tyrosine/serine/threonine protein phosphatase)
- CD36_72030 (uncharacterized protein)
- CD36_73520 (putative ubiquitin carboxyl hydrolase)
- CD36_73780 (putative serine/threonine protein kinase)
- CD36_80720 (serine/threonine protein kinase)
- CD36_80870 (peptidylprolyl isomerase)
- CD36_82180 (uncharacterized protein)
- CD36_82230 (cyclin-dependent serine/threonine protein kinase)
- CD36_84360 (putative E3 ubiquitin-protein ligase)
- CD36_84750 (RBR-type E3 ubiquitin transferase)
- CD36_85410 (putative serine/threonine protein kinase)
- CD36_85520 (uncharacterized protein)
- CD36_85970 (uncharacterized protein)
- CD36_86110 (putative cyclophilin)
- CD36_86340 (putative cyclophilin)
- CD36_87390 (E3 ubiquitin-protein ligase)
- CDC14 (phosphoprotein phosphatase)
- CDC15 (serine/threonine protein kinase)
- CDC28 (cyclin-dependent serine/threonine-protein kinase)
- CDC5 (polo kinase)
- CEK1 (mitogen-activated serine/threonine-protein kinase)
- CEK2 (Cek2p)
- CHK1 (Chk1p)
- CKA1 (casein kinase 2 catalytic subunit)
- CKA2 (casein kinase 2 catalytic subunit)
- CLA4 (serine/threonine protein kinase)
- CMK1 (protein kinase)
- CPP1 (tyrosine/serine/threonine protein phosphatase)
- CPR3 (peptidylprolyl isomerase)
- CPR6 (peptidylprolyl isomerase)
- CRK1 (cyclin-dependent serine/threonine protein kinase)
- CSK1 (mitogen-activated protein kinase)
- CYP1 (peptidylprolyl isomerase)
- DBF2 (serine/threonine-protein kinase)
- DOA4 (ubiquitin-specific protease)
- DOT4 (ubiquitin-specific protease)
- DUN1 (serine/threonine protein kinase)
- FUN31 (serine/threonine protein kinase)
- GCN2 (serine/threonine-protein kinase)
- GIN4 (protein kinase)
- HOG1 (mitogen-activated protein kinase)
- HRK1 (putative serine/threonine protein kinase)
- HSL1 (protein kinase)
- HST7 (mitogen-activated protein kinase kinase)
- IME2 (protein kinase)
- IPL1 (aurora kinase)
- IRE1 (bifunctional endoribonuclease/protein kinase)
- KIC1 (putative serine/threonine protein kinase)
- KIN2 (serine/threonine protein kinase)
- KIN3 (serine/threonine protein kinase)
- KNS1 (serine/threonine protein kinase)
- KSP1 (putative serine/threonine protein kinase)
- MIH1 (putative tyrosine protein phosphatase)
- MKC1 (mitogen-activated serine/threonine-protein kinase)
- MKK2 (mitogen-activated protein kinase kinase)
- MPS1 (serine/threonine/tyrosine protein kinase)
- NMT1 (glycylpeptide N-tetradecanoyltransferase)
- NPR1 (serine/threonine protein kinase)
- PAN3 (Pan3p)
- PBS2 (mitogen-activated protein kinase kinase)
- PHO85 (cyclin-dependent serine/threonine-protein kinase)
- PKC1 (protein kinase C)
- PKH2 (serine/threonine protein kinase)
- PKH3 (protein kinase)
- PPE1 (carboxylesterase-mitochondrial 37S ribosomal protein YmS2)
- PPS1 (Pps1p)
- PRK1 (serine/threonine protein kinase)
- PRR2 (Prr2p)
- PTC1 (type 2C protein phosphatase)
- PTC2 (type 2C protein phosphatase)
- PTC5 (type 2C protein phosphatase)
- PTC6 (type 2C protein phosphatase)
- PTK2 (protein kinase)
- PTP1 (tyrosine protein phosphatase)
- PTP2 (tyrosine protein phosphatase)
- PTP3 (tyrosine protein phosphatase)
- RAD53 (serine/threonine/tyrosine protein kinase)
- RAM2 (bifunctional protein farnesyltransferase/protein geranylgeranyltransferase)
- RCK2 (serine/threonine protein kinase)
- RIM11 (serine/threonine protein kinase)
- RIM15 (protein kinase)
- RIO2 (protein kinase)
- ROT2 (glucan 1,3-alpha-glucosidase ROT2)
- SCH9 (serine/threonine protein kinase)
- SHA3 (putative serine/threonine protein kinase)
- SNF1 (AMP-activated serine/threonine-protein kinase catalytic subunit)
- SSK2 (mitogen-activated protein kinase kinase kinase)
- SSN3 (cyclin-dependent serine/threonine protein kinase)
- STE11 (mitogen-activated protein kinase kinase kinase)
- SWE1 (tyrosine protein kinase)
- TPK1 (cAMP-dependent protein kinase catalytic subunit TPK1)
- TPK2 (cAMP-dependent protein kinase catalytic subunit)
- UBP13 (ubiquitin-specific protease)
- ULP1 (Ulp1p)
- VPS15 (ubiquitin-binding serine/threonine protein kinase)
- YAK1 (serine/threonine protein kinase)
- YCK2 (serine/threonine protein kinase)
- YFH1 (ferroxidase)
- YUH2 (Yuh2p)
- YVH1 (tyrosine protein phosphatase)

Identifier: GO:0036211
Synonyms: cellular protein modification process; process resulting in protein modification; protein modification
Parent terms: is a protein metabolic process; is a macromolecule modification
Child terms with annotated genes: protein phosphorylation (93); protein dephosphorylation (14); protein lipidation (1); protein deglycosylation (2); protein alkylation (4); protein dealkylation (1); protein histidyl modification to diphthamide (3); peptidyl-lysine modification (1); peptidyl-methionine modification (2); peptidyl-proline modification (8); metal incorporation into metallo-sulfur cluster (1); protein prenylation (2); N-terminal protein amino acid modification (4); protein acylation (3); post-translational protein modification (18)
